conjunctiva epithelium
Mus musculus, Alliance of Genome Resources curated wild-type expression

Identifier: EMAPA:36735
Parent terms: part of conjunctival sac
Aspect: anatomical structure

Genes expressed here (30):
- Adh1 (alcohol dehydrogenase 1 (class I)): (TS26, RNA in situ) PMID:16047160
- Axin2 (axin 2): (TS22, RNA in situ) PMID:24055172
- Ccnd1 (cyclin D1): (TS22, RNA in situ) PMID:24055172
- Ccnd2 (cyclin D2): (TS22, RNA in situ) PMID:24055172
- Col15a1 (collagen, type XV, alpha 1): (TS26, immunohistochemistry) PMID:14752666
- Ctnnb1 (catenin beta 1): (TS28, immunohistochemistry) PMID:19892877
- Dusp6 (dual specificity phosphatase 6): (TS22, RNA in situ) PMID:24055172
- Etv4 (ets variant 4): (TS22, RNA in situ) PMID:24055172
- Etv5 (ets variant 5): (TS22, RNA in situ) PMID:24055172
- Fgfr2 (fibroblast growth factor receptor 2): (TS23, RNA in situ) PMID:38921483
- Foxc1 (forkhead box C1): (TS22, RNA in situ) PMID:24055172
- Foxc2 (forkhead box C2): (TS22, RNA in situ) PMID:24055172
- Jun (Jun proto-oncogene, AP-1 transcription factor subunit): (TS22, immunohistochemistry) PMID:24055172
- Krt14 (keratin 14): (TS22, immunohistochemistry) PMID:24055172
- Krt4 (keratin 4): (TS26, immunohistochemistry) PMID:18367164; (TS22, RNA in situ) PMID:24055172
- Mafb (MAF bZIP transcription factor B): (TS26, RNA in situ) PMID:15597194
- Mapk1 (mitogen-activated protein kinase 1): (TS22, immunohistochemistry) PMID:24055172
- Mapk3 (mitogen-activated protein kinase 3): (TS22, immunohistochemistry) PMID:24055172
- Mki67 (antigen identified by monoclonal antibody Ki 67): (TS28, immunohistochemistry) PMID:21600198
- Sfn (stratifin): (TS22, immunohistochemistry) PMID:24055172
- Sfrp1 (secreted frizzled-related protein 1): (TS22, RNA in situ) PMID:24055172
- Shh (sonic hedgehog signaling molecule): (TS22, RNA in situ) PMID:24055172
- Smad1 (SMAD family member 1): (TS22, immunohistochemistry) PMID:24055172
- Smad2 (SMAD family member 2): (TS22, immunohistochemistry) PMID:24055172
- Smad5 (SMAD family member 5): (TS22, immunohistochemistry) PMID:24055172
- Smad9 (SMAD family member 9): (TS22, immunohistochemistry) PMID:24055172
- Spry1 (sprouty RTK signaling antagonist 1): (TS22, RNA in situ) PMID:24055172; (TS23, RNA in situ) PMID:24055172
- Spry2 (sprouty RTK signaling antagonist 2): (TS23, RNA in situ) PMID:24055172; (TS22, RNA in situ) PMID:24055172
- Tff3 (trefoil factor 3, intestinal): (TS25, immunohistochemistry) PMID:28485250; (TS26, immunohistochemistry) PMID:28485250; 3 more
- Tsc22d1 (TSC22 domain family, member 1): (TS22, RNA in situ) PMID:16759280
